PD227074
Homo sapiens, Probes & Drugs

Targets (5):
- LMNA (lamin A/C): biochemical pActivity 5.15
- KMT2A (lysine methyltransferase 2A): biochemical pActivity 5.1
- MEN1 (menin 1): biochemical pActivity 5.1
- FFP: biochemical pActivity 4.05
- MAPT (microtubule associated protein tau): biochemical pActivity 4.6
